# alpha-1,4-glucosidase activity

Organism: Canis lupus familiaris
Source: Gene Ontology annotations
Aspect: molecular function
Evidence codes: IBA biological aspect of ancestor; IEA electronic annotation

Catalysis of the hydrolysis of terminal, non-reducing alpha-(1->4)-linked alpha-D-glucose residues with release of alpha-D-glucose.

Genes annotated directly (5):
- SI (sucrase-isomaltase): enables, IBA; IEA
- MGAM (maltase-glucoamylase): enables, IBA; IEA
- MGAM2 (maltase-glucoamylase 2 (putative)): enables, IBA; IEA
- GANC (glucosidase alpha, neutral C): enables, IEA
- GAA (alpha glucosidase): enables, IEA; IBA

Identifier: GO:0004558
Parent terms: is a alpha-glucosidase activity
